dlg1
Danio rerio, FishEnrichr library GO Biological Process 2018

Set type: genes annotated to a Gene Ontology biological process

Genes (53):
- arhgap17a (Rho GTPase activating protein 17a)
- arhgap17b (Rho GTPase activating protein 17b)
- baiap2a (BAR/IMD domain containing adaptor protein 2a)
- baiap2b (BAR/IMD domain containing adaptor protein 2b)
- bcar1 (BCAR1 scaffold protein, Cas family member)
- cap1 (cyclase associated actin cytoskeleton regulatory protein 1)
- cap2 (cyclase associated actin cytoskeleton regulatory protein 2)
- cdc42 (cell division cycle 42)
- cdc42l2 (cell division cycle 42 like 2)
- clmnb (calmin b)
- hip1 (huntingtin interacting protein 1)
- hmcn2 (hemicentin 2)
- lcp1 (lymphocyte cytosolic protein 1 (L-plastin))
- lmod3 (leiomodin 3 (fetal))
- mcu (mitochondrial calcium uniporter)
- mybpc2b (myosin binding protein Cb)
- mylka (myosin, light chain kinase a)
- mylkb (myosin light chain kinase b)
- myom1a (myomesin 1a (skelemin))
- myom1b (myomesin 1b)
- neb (nebulin)
- obsl1a (obscurin like cytoskeletal adaptor 1a)
- obsl1b (obscurin like cytoskeletal adaptor 1b)
- ppp1r9a (protein phosphatase 1, regulatory subunit 9A)
- ppp1r9ba (protein phosphatase 1, regulatory subunit 9Ba)
- ppp1r9bb (protein phosphatase 1, regulatory subunit 9Bb)
- rac3a (Rac family small GTPase 3a)
- rac3b (Rac family small GTPase 3b)
- rhoaa (ras homolog gene family, member Aa)
- rhoab (ras homolog gene family, member Ab)
- rhoac (ras homolog gene family, member Ac)
- rhof (ras homolog family member F)
- rhoga (ras homolog family member Ga)
- rhogb (ras homolog family member Gb)
- rhogc (ras homolog gene family, member Gc)
- rhogd (ras homolog gene family, member Gd)
- rhoh (ras homolog family member H)
- rhoj (ras homolog family member J)
- rhoq (ras homolog family member Q)
- rhov (ras homolog family member V)
- rnd2 (Rho family GTPase 2)
- samd14 (sterile alpha motif domain containing 14)
- shroom2a (shroom family member 2a)
- shroom2b (shroom family member 2b)
- si:ch211-133l11
- si:dkey-6b12
- smyhc1 (slow myosin heavy chain 1)
- tmod1 (tropomodulin 1)
- tmod2 (tropomodulin 2)
- tmod4 (tropomodulin 4 (muscle))
- tpm1 (tropomyosin 1 (alpha))
- ttc8 (tetratricopeptide repeat domain 8)
- zgc:158689 (zgc:158689)
